Organism: Drosophila melanogaster
Source: Gene Ontology annotations
Aspect: molecular function
Evidence codes: IEA electronic annotation; NAS non-traceable author statement

Genes annotated directly (2):
- EcR (Ecdysone receptor): enables, NAS PMID:10920384
- ERR (estrogen-related receptor): enables, IEA

Further genes annotated to more specific terms (20):
- DopEcR (Dopamine/Ecdysteroid receptor)
- Npc1a (Niemann-Pick type C-1a)
- SCAP (SREBP cleavage activating protein)
- Npc2g (Niemann-Pick type C-2g)
- Npc2d (Niemann-Pick type C-2d)
- Npc1b (Niemann-Pick type C-1b)
- CG1513 (uncharacterized protein)
- mGluR (metabotropic Glutamate Receptor)
- CG3860 (uncharacterized protein)
- usp (ultraspiracle)
- Npc2b (Niemann-Pick type C-2b)
- GramD1B (GRAM domain containing 1B)
- Npc2f (Niemann-Pick type C-2f)
- Npc2c (Niemann-Pick type C-2c)
- Npc2a (Niemann-Pick type C-2a)
- Npc2h (Niemann-Pick type C-2h)
- Orp8 (Oxysterol-binding protein-related protein 8)
- Npc2e (Niemann-Pick type C-2e)
- MSBP
- Osbp (Oxysterol binding protein)

GO term: steroid binding
Binding to a steroid, any of a large group of substances that have in common a ring system based on 1,2-cyclopentanoperhydrophenanthrene.
Identifier: GO:0005496
Parent terms: is a lipid binding
Child terms with annotated genes: sterol binding (21)
